oligosaccharyl transferase activity (GO:0004576)
Homo sapiens, miEAA, GO Annotations indirect mature

microRNAs (1):
- hsa-miR-24-3p
